axonal growth cone
Homo sapiens, Harmonizome dataset GO Cellular Component Annotations

The migrating motile tip of a growing nerve cell axon. (Gene Ontology, GO_0044295)

Link: http://amigo.geneontology.org/amigo/term/GO:0044295
Set type: cellular component
Association: gene-cellular component associations from curated gene annotations
Measurement: association by literature curation

Genes (12):
APC PARD3 PTCH1 SHTN1 MAPK8IP1 GPM6A FKBP4 LMTK1 BOC TRPV2 COBL EPHA4
